Organism: Homo sapiens
Source: miEAA, GO Annotations indirect mature

microRNAs (131):
hsa-miR-4730, hsa-miR-4430, hsa-miR-146a-3p, hsa-miR-6860, hsa-miR-25-5p, hsa-miR-4722-5p, hsa-miR-619-5p, hsa-miR-421, hsa-miR-577, hsa-miR-5590-3p, hsa-miR-4709-5p, hsa-miR-92a-3p, hsa-miR-190a-3p, hsa-miR-130a-5p, hsa-miR-6884-5p, hsa-miR-4638-5p, hsa-miR-6733-5p, hsa-miR-5192, hsa-miR-6735-3p, hsa-miR-1234-3p, hsa-miR-1912-3p, hsa-miR-34a-5p, hsa-miR-378g, hsa-miR-1827, hsa-miR-5011-5p,
hsa-miR-4423-5p, hsa-miR-4653-5p, hsa-miR-4329, hsa-miR-6124, hsa-miR-548az-5p, hsa-miR-200c-5p, hsa-miR-504-3p, hsa-miR-552-3p, hsa-miR-6501-5p, hsa-miR-548t-5p, hsa-miR-7151-3p, hsa-miR-744-3p, hsa-miR-1298-3p, hsa-miR-891a-3p, hsa-miR-4693-3p, hsa-miR-6808-5p, hsa-miR-514a-5p, hsa-miR-4768-3p, hsa-miR-301b-5p, hsa-miR-548an, hsa-miR-4778-3p, hsa-miR-1285-3p, hsa-miR-3934-5p, hsa-miR-7107-5p, hsa-miR-1295b-5p,
hsa-miR-193b-3p, hsa-miR-6771-5p, hsa-miR-367-5p, hsa-miR-5571-5p, hsa-miR-940, hsa-miR-6768-3p, hsa-miR-6506-5p, hsa-miR-5698, hsa-miR-495-3p, hsa-miR-1307-3p, hsa-miR-3187-5p, hsa-miR-194-3p, hsa-miR-1237-3p, hsa-miR-485-5p, hsa-miR-4662a-3p, hsa-miR-612, hsa-miR-125a-3p, hsa-miR-539-3p, hsa-miR-155-5p, hsa-miR-3652, hsa-miR-6893-5p, hsa-miR-5589-5p, hsa-miR-7160-5p, hsa-miR-26b-5p, hsa-miR-485-3p,
hsa-miR-5585-3p, hsa-miR-142-5p, hsa-miR-412-3p, hsa-miR-6499-3p, hsa-miR-3664-5p, hsa-miR-23c, hsa-miR-3929, hsa-miR-4484, hsa-miR-6816-3p, hsa-miR-154-3p, hsa-miR-6761-5p, hsa-miR-4478, hsa-miR-1248, hsa-miR-6837-3p, hsa-miR-3921, hsa-miR-410-3p, hsa-miR-5702, hsa-miR-484, hsa-miR-3163, hsa-miR-711, hsa-miR-5693, hsa-miR-6746-5p, hsa-miR-375-3p, hsa-miR-4731-5p, hsa-miR-5688,
hsa-miR-665, hsa-miR-4486, hsa-miR-301a-5p, hsa-miR-658, hsa-miR-3135b, hsa-miR-4251, hsa-miR-6504-3p, hsa-miR-122-5p, hsa-miR-487a-3p, hsa-miR-21-5p, hsa-miR-5089-5p, hsa-miR-4252, hsa-miR-3191-5p, hsa-miR-143-5p, hsa-miR-550a-3p, hsa-miR-6868-3p, hsa-miR-23a-3p, hsa-miR-4714-5p, hsa-miR-550b-3p, hsa-miR-4796-3p, hsa-miR-4717-3p, hsa-miR-23b-3p, hsa-miR-340-5p, hsa-miR-4668-5p, hsa-miR-5189-5p,
hsa-miR-6807-5p, hsa-miR-1267, hsa-miR-6739-5p, hsa-miR-3153, hsa-miR-6754-3p, hsa-miR-4649-3p

microRNA set: L-methionine salvage from methylthioadenosine (GO:0019509)
